Organism: Homo sapiens
Source: ChEA3 tissue library, urinary
Content: genes co-expressed with the factor in samples of this tissue

Co-expressed genes (300):
SRRM4, PAX1, MC2R, CHRNA2, KASH5, RPL23AP66, PIPSL, RP11-157L3.11, TARM1, RPH3A, FAM120C, RP11-452D2.2, RP11-12A20.7, GOLGA2P11, CACNG3, CYLC2, LST1, C10orf53, RP1-130L23.1, CTB-95D12.1, AL596220.1, MEIOSIN, AL138479.3, KRT26, CD300E,
TUBB8, BORCS8, CACNG2, RP11-814E24.1, TREML2, TAC4, PLA2G7, DRC5, ATP2B3, SSX2B, THAP12P9, GPX6, GRID1, PAX4, FAM180B, HLA-F, SLITRK3, RP3-393P12.1, SLC12A5, RP4-791C19.1, HNRNPA3P1, GOLM2P1, HSP90AA6P, DHX9P1, HSP90AB3P,
RP11-641A6.5, PTMAP8, HSP90AB7P, TNR, RNF103-CHMP3, RP11-722G7.1, OR7A17, RP11-386M24.4, OR7E162P, NPM1P6, WASF4P, RIOK3P1, IRAK1BP1, ARL2BPP2, NDUFB5P1, HNRNPH1P3, POTEJ, RP11-1217F2.1, UBBP1, RP11-759L5.2, CTB-52I2.4, HNRNPA1P18, RP6-218J18.2, RP11-676M6.1, NUCKS1P1,
RP11-23F23.3, SCN2B, CCN5, KCNK10, RP13-75G22.1, NR2E1, ANP32BP3, ACTG1P17, HNRNPA3P15, AC002056.3, EIF5P1, AC005795.1, PTMAP2, PTGES3P1, RP11-161H23.10, PTBP1P, ST13P18, RPS4XP3, PSAPL1, UBBP4, HSPA1L, AC079248.1, AC013470.6, RP11-411B10.5, SMIM21,
AC005077.7, AC007238.1, CTNNA1P1, ABCF2P1, HNRNPA3P2, EIF4A1P10, ELL2P1, EEF1A1P7, RP11-585F1.8, CTC-512J14.7, RP11-329A14.2, RP11-746M1.8, SEPTIN7P8, UBBP3, POTEKP, HNRNPA1P43, NACA3P, HSP90AB6P, CTA-714B7.4, HNRNPA1P46, AC009413.2, KLHL32, RP11-110J1.2, RP11-313E4.1, RP11-524L6.2,
RPLP1P11, NTRK1, RPL5P29, RP11-438L7.3, PDIA3P1, RP11-92C4.4, FAM216B, RP11-129H15.4, RP11-434I12.5, EIF4BP7, MTRNR2L13, RP11-51O6.1, RP11-32B5.1, DNAJA1P5, RP3-432I18.1, RP1-146I3.1, RP11-490K7.1, CTD-2200P10.1, GRK6P1, HNRNPH1P2, AC099535.4, RP11-334L9.1, CTD-2122P11.1, RPL17P51, ALDOAP2,
EEF1B2P2, DNAJB1P1, CHCHD3P3, H3-5, HSP90B2P, RBM8B, RP5-934G17.6, DYNLL1P3, RP11-37J13.1, RP1-136J15.5, RANP3, YWHAEP5, RP11-30M20.1, RAP1BP1, COP1P1, RP11-78H18.2, AC108039.1, AC079305.5, RP11-492I2.1, BTF3L4P3, RP11-229A12.2, ACTG1P21, BRAFP1, RP11-343B5.1, SDC4P,
GOT2P2, AC017079.3, RPS17P2, AC114755.4, CYCSP29, RP11-124D2.7, ATP4A, SERBP1P6, RP11-166J22.1, RPL4P4, DAZAP2P1, PGAM1P2, BIRC8, GOLGA6L7, RP11-252I13.1, RPS7P11, RP11-572M11.2, RPL24P4, RP11-514O12.4, DPH3P1, RP11-214N15.5, RP11-126D17.1, IMMTP1, PRR13P4, RP11-286H14.4,
RP11-396C23.3, ARL6IP1P1, RP11-804H8.5, CTC-756D1.1, USP8P1, VTI1BP1, RP4-775C13.1, CTB-85P21.1, EEF1A1P12, CTD-2269E23.2, PFN1P10, RP11-548K12.2, NPM1P49, EEF1A1P17, RPL36AP6, RP11-305L7.5, RP11-185N2.1, AC068137.13, STK24P1, RPL7AP38, SUCLA2P3, RPL4P3, AC111200.7, RP11-672L10.5, TMEM229A,
RP11-440K22.1, RPL35P5, VWA8P1, R3HDM2P2, EIF3LP3, DMRTC2, BMPR1AP1, HNRNPA3P16, COPS5P1, RP11-350E12.5, HMGN2P22, RP11-154D3.1, RP11-347H15.2, ACTBP11, PFN1P1, ZNF233, RP11-1109M24.13, KCNJ5, RP4-803A2.1, CTD-2179L22.1, CTD-2102P23.1, RP5-836E8.1, RP3-406A7.3, ACTR3P3, RP11-147K6.2,
KRT8P10, CAP1P2, RP11-549B18.3, RP11-471J7.1, RP11-538P18.1, RPS7P6, EEF1A1P27, AC009502.1, RPS4XP10, RPL34P33, YWHAQP7, AC012066.1, AFG3L2P1, FCN1, RPL17P20, AC104076.2, RPL29P24, EEF1B2P6, TMED10P1, SSX5, RP11-567G24.1, TECRP2, CCT5P1, RPSAP28, KCNA4,
RP11-1109M24.14, RP11-123M21.2, SNRPCP8, COX6CP16, SDAD1P2, UBE2NL, EEF1GP3, RP11-157J24.1, RP11-325P15.2, HS6ST1P1, PA2G4P2, CSNK1A1L, ANP32BP1, SLC25A5P8, RP5-837J1.1, GFRAL, HPCA, B3GNT2P1, RP1-182O16.1, VDAC1P10, RP4-580O19.2, RP11-467L13.4, RP11-641C17.1, BTBD10P1, RP4-764D2.1

Transcription factor: HOXB13 (homeobox B13)
